Symptomatic form of muscular dystrophy of Duchenne and Becker in female carriers
Homo sapiens, Orphanet rare diseases and associated genes

A rare, genetic muscular dystrophy affecting female carriers and characterized by variable degrees of muscle weakness due to progressive skeletal myopathy, sometimes associated with dilated cardiomyopathy or left ventricle dilation.

Identifier: ORPHA:206546
Parent terms: is a Duchenne and Becker muscular dystrophy; is a Qualitative or quantitative defects of dystrophin

Associated genes (1):
- DMD (dystrophin): disease-causing germline mutation(s)
